# increased RNA level during cellular response to endoplasmic reticulum stress

Organism: Schizosaccharomyces pombe
Source: PomBase single-locus phenotype annotations

A cell phenotype observed in the vegetative growth phase of the life cycle in which the amount of RNA measured in a cell during a cellular response to endoplasmic reticulum stress is higher than normal. Total RNA or a specific RNA may be affected.

Genes whose perturbation gives this phenotype (4):
- ski2 (Ski complex RNA helicase Ski2): ski2delta (deletion, transcript expression level) PMID:23066505
- gpt1 (UDP-glucose--glycoprotein glucosyltransferase Gpt1): gpt1delta (deletion, quantitative PCR) PMID:22682253
- cnx1 (calnexin Cnx1): cnx1-Degron-DAmP (unknown, Not assayed or wild type, quantitative PCR) PMID:22682253
- ire1 (serine/threonine protein kinase Ppk4): ire1delta (deletion, transcript expression level) PMID:23066505; ire1delta (deletion, quantitative PCR) PMID:22682253

Identifier: FYPO:0001456
Synonyms: increased RNA level during cellular response to endoplasmic reticulum stress during vegetative growth; increased RNA level during response to ER stress; increased transcript level during cellular response to endoplasmic reticulum stress
Parent terms: is a increased RNA level during vegetative growth
